GO0030056 hemidesmosome
Rattus norvegicus, miEAA, miRWalk GO mature

microRNAs (2):
rno-miR-29b-3p rno-miR-124-3p
